Extension of hair growth on temples to lateral eyebrow
Homo sapiens, Human Phenotype Ontology gene annotations

A pattern of hair growth in which there is hair extending from the temples to the lateral eyebrows.

Identifier: HP:0005325
Synonyms: Unusual hairline with hair growth on temples extending to lateral eyebrow
Parent terms: is a Abnormality of the frontal hairline

Genes with this phenotype in their diseases (2):
- CPOX (coproporphyrinogen oxidase): Hereditary coproporphyria (ORPHA:79273, occasional)
- FRAS1 (Fraser extracellular matrix complex subunit 1): Fraser syndrome 1 (OMIM:219000)
